response to oxidative stress
Xenopus laevis, Gene Ontology annotations

Any process that results in a change in state or activity of a cell or an organism (in terms of movement, secretion, enzyme production, gene expression, etc.) as a result of oxidative stress, a state often resulting from exposure to high levels of reactive oxygen species, e.g. superoxide anions, hydrogen peroxide (H2O2), and hydroxyl radicals.

Identifier: GO:0006979
Parent terms: is a response to stress
Child terms with annotated genes: response to reactive oxygen species (2); cellular response to oxidative stress (12); response to photooxidative stress (1)
Aspect: biological process
Evidence codes: IEA electronic annotation; ISS sequence or structural similarity

Genes annotated directly (3):
- banf1.L (barrier to autointegration nuclear assembly factor 1 L homeolog): acts upstream of or within, ISS
- banf1.S (barrier to autointegration nuclear assembly factor 1 S homeolog): acts upstream of or within, ISS
- nxnl1.L (nucleoredoxin like 1 L homeolog): acts upstream of or within, ISS

Genes annotated directly: acts upstream of or within, IEA (29):
abl1.S, cat.2.L, cat.2.S, cat.3.L, cat.3.S, cat.L, epx.L, gclm.L, gpx1.L, gpx3.L, gpx3.S, gpx4.L, gpx4.S, gpx7.L, gpx7.S, gpx8.L, gpx8.S, mpo.L, mpo.S, msrb2.L, msrb2.S, nqo1.L, park7.L, park7.S, ptgs1.S,
ptgs2.L, ptgs2.S, pxdn.L, pxdn.S

Further genes annotated to more specific terms (12):
- rela.L (RELA proto-oncogene, NF-kB subunit L homeolog)
- prdx5.S (peroxiredoxin 5 S homeolog)
- fbxo31.L (F-box protein 31 L homeolog)
- atp13a2.L (ATPase cation transporting 13A2 L homeolog)
- brf2.S (BRF2 general transcription factor IIIB subunit S homeolog)
- foxo3.L (forkhead box O3 L homeolog)
- rad52.S (RAD52 homolog, DNA repair protein S homeolog)
- prdx5.L (peroxiredoxin 5 L homeolog)
- lonp1.L (lon peptidase 1, mitochondrial L homeolog)
- pycr1.L (pyrroline-5-carboxylate reductase family, member 1 L homeolog)
- romo1.L (reactive oxygen species modulator 1 L homeolog)
- fbxo31.S (F-box protein 31 S homeolog)
